Organism: Homo sapiens
Source: miEAA, NPInter mature

microRNAs (1):
hsa-miR-382-5p

microRNA set: AC139100.3
